GO term: histone H3K9me/H3K9me2 demethylase activity
Species: Aspergillus nidulans FGSC A4
Database: Gene Ontology annotations
Description: Catalysis of the removal of a methyl group from a di or a monomethyl-lysine residue at position 9 of the histone H3 protein. This is a dioxygenase reaction that is dependent on Fe(II) and 2-oxoglutarate.
Identifier: GO:0140683
Synonyms: histone H3-di/monomethyl-lysine-9 demethylase activity
Parent terms: is a 2-oxoglutarate-dependent dioxygenase activity; is a histone H3K9 demethylase activity
Aspect: molecular function
Evidence codes: IEA electronic annotation

Genes annotated directly (1):
- aof2 (putative lysine-specific histone demethylase Aof2): enables, IEA
